Relations of Homo sapiens HTR5A in MSigDB transcription factor motif sets, through Pathway Commons

HTR5A has its expression controlled by IRF7; REPIN1; REST; SREBF1.